# asperger

Organism: Homo sapiens
Source: Harmonizome dataset GeneRIF Biological Term Annotations
Set type: biological term
Association: gene-biological term associations from literature-supported statements describing functions of genes
Measurement: association by literature curation

Genes (12):
- MAOB (monoamine oxidase B)
- CYP11B1 (cytochrome P450 family 11 subfamily B member 1)
- DISC1 (DISC1 scaffold protein)
- IL1RAPL1 (interleukin 1 receptor accessory protein like 1)
- NLGN4X (neuroligin 4 X-linked)
- WFS1 (wolframin ER transmembrane glycoprotein)
- HOXA1 (homeobox A1)
- AVPR1B (arginine vasopressin receptor 1B)
- NTRK1 (neurotrophic receptor tyrosine kinase 1)
- CYP17A1 (cytochrome P450 family 17 subfamily A member 1)
- ESR2 (estrogen receptor 2)
- CYP19A1 (cytochrome P450 family 19 subfamily A member 1)
